OCI-AML3
Homo sapiens, Enrichr library DepMap CRISPR GeneDependency CellLines 2023

Set type: genes whose CRISPR knockout reduces the fitness of a cancer cell line
Resource: https://depmap.org/

Genes (624):
ETS2, FAAP100, NARS2, INTS4, PET117, UBE2Z, MRPS17, FBXO7, MTG1, TADA1, FANCM, MED24, PDSS2, MRPL15, WDR20, PDCD10, CHCHD3, KAT2A, ITPK1, PEX11B, MMGT1, TAFAZZIN, FLII, MRPL52, LRRC37A3,
FAM50A, ISCA1, COX14, NDUFS1, PRKAA1, ELOF1, SLC25A36, EPC2, MEN1, FANCF, DMAC1, MRPL47, MRPS7, CAB39, CENPP, TFB1M, H2BC26, MRPL40, PSTK, COA7, DLST, FNDC10, ERAL1, NDUFB4, TERT,
HOXA11, SLC1A5, EIF4E2, MRPL18, ARMC5, PDHB, HNRNPD, PFAS, PTCD1, CDS2, MRPS2, RFK, PIK3CG, CEP350, PKLR, NPB, ADAMTSL4, GSTA2, CYC1, RABL2A, MRPS15, KRT14, CHTF18, RHOG, IRF8,
ARHGAP45, SPAG5, DOCK2, UGT1A8, RAB10, RANBP3, ATP5MC2, GCSH, TAF5L, DICER1, IRF2BP2, PSMG1, MRPL28, MORF4L1, FLI1, RPUSD4, FASTKD5, ZFX, MCMBP, PPM1D, MLLT1, SLC31A1, UBE2T, ZDHHC11, GLUL,
EPC1, MDM2, YEATS2, PGM3, RCC1L, PROCA1, MTHFD1, KPNA4, FARS2, PPP6C, CAD, KDM1A, NDUFA9, HSF1, CA5A, OR4F6, MATR3, RHPN1, STK11, RANBP1, EARS2, MRPS30, CEBPD, CMIP, CAMLG,
MRPL19, COASY, GATC, KDM5C, ALAS1, H2BC17, ATP6V0A2, SEPTIN10, NSMCE4A, RPL21, EFR3A, BTAF1, VOPP1, SMARCC1, RRN3, DARS2, OR10AG1, MRPL24, HSD17B10, NDUFV1, KRT86, MRPL2, TIMMDC1, ATP5PO, ADSS2,
NDUFA1, MRPL16, NUDT16L1, SPTSSA, TRMT10C, EEF1A1, TEDC2, SPI1, SLC25A26, CPOX, NDUFA13, SUPT7L, KNSTRN, CDK13, PRORP, HUS1, YTHDF2, GABPB2, TUBD1, PPP1CC, H2AC8, COQ10B, PTBP1, MRPL3, GNB2,
UQCC3, HNRNPA2B1, VEZT, H2AC7, FANCI, OGA, ENO1, H4C3, TFAP4, TSFM, PIK3R5, ZEB2, ZFP36L2, GOT2, PYURF, LCE1F, JKAMP, FOXP1, RPL6, H3-3B, ERCC1, NPM1, TOX4, AURKAIP1, ATP23,
NAMPT, H4C4, MRPS18B, RPS2, AHCYL1, IREB2, ATP2B1, OR5T2, TMEM242, RND1, ZNF217, RPS6KA1, GNG5, WAPL, WHR1, PDHA1, MDM4, DEFB135, MPC2, EIF5AL1, DHODH, H2AC25, MRPL54, MRPL22, KLF16,
GART, TEFM, COG6, SEPHS2, HNRNPA1, VPS53, ATP5ME, NRAS, PDPR, MICOS10, SMARCD1, AQP12B, MCAT, RBSN, RNF168, SLIRP, NDUFAF4, C1QBP, LCE2C, STRIP1, MTF1, METTL1, RPL35A, MBNL1, C17orf58,
SSBP1, TGFBRAP1, LRRC71, HOXA10, PERP, COG7, POLR1G, NDUFA2, SLC38A2, EPOP, UQCRQ, PPA2, COX10, PI4KB, COG2, CEP55, MPHOSPH6, USE1, TAF1D, MED13, HEATR6, MRPL9, MRPL58, LMNA, HOXC9,
MED23, TADA2B, POT1, SP1, FOXP4, IFITM2, NDUFAF7, TM2D1, HID1, SETDB1, YWHAG, IPPK, NDUFS7, HDAC8, NDUFA6, EEF1E1, SPTLC2, PNKP, DRAP1, TKT, NGRN, CCDC47, PARS2, MRPS6, FANCL,
CEPT1, EMC4, NDUFA8, CEBPA, ACD, NDUFS3, MRPL20, MRPL23, BCS1L, UROS, SMARCD2, SIK3, MRPS33, RARS2, LDLR, BAZ1B, CABIN1, SHOC2, LIAS, ARID1A, MRPL12, BRIP1, FOXK1, SLC5A3, PTPN7,
ACAP3, POLG2, COX16, MED19, RHOA, DPY30, RAD51B, TAF6L, OR2T2, GATB, FDX1, RRAGA, ULBP2, MRPL50, MIPEP, PIAS1, COXFA4, POLG, ARHGAP11A, FANCD2, PTAR1, BCOR, GTPBP8, NISCH, TRAPPC14,
MICU1, DOT1L, MRPS18C, ORC2, RBFA, GSDMD, GSTM4, KRTAP9-6, PDE12, KRAS, CORO6, ECSIT, ZC3H3, RAF1, COX5B, RAB1A, MZF1, SLC30A9, CDK6, MRPS31, NDUFA10, IRF2, AARS2, CHD1, SUMO2,
OR4F15, SCO2, H2BC18, NDUFB8, OR51M1, NSMCE1, TRUB2, MRPS25, OR8H3, HOXA9, GFM1, MRPL46, RUNX2, SLC25A5, AKTIP, OR2H1, KMT2B, NDUFB2, STRADA, PDS5B, VPS45, COA5, TEN1, TANK, UNCX,
KMT5B, MRPL17, PSMF1, UBR5, PBX2, MSL1, KRTAP10-9, HELZ, KMT2A, CXXC1, GGT1, ATIC, ZC3H13, EED, COA6, HCCS, VPS54, RPL7L1, DLD, RAB23, KDM3B, CUL2, BRCA2, NSUN4, C8orf33,
MZT2A, SLC52A2, ABHD17A, ORC3, UQCRB, VCPIP1, XRCC2, REV3L, HARS2, TIMM50, MRPL51, KCNC1, MYB, ASF1B, DCAF15, NUFIP2, MTERF4, COX8A, ZMYND8, WARS2, RPL13A, H3C11, CLK2, MRPS28, PTTG1,
CCNF, WDR70, CARM1, TSR3, LARS2, COX6B1, COX6C, DNAJB6, NCLN, PREX1, GADD45B, COQ2, CYP27B1, COA3, PDSS1, KDSR, RNF40, MEIS1, LSM12, TPGS1, PPCS, SLX9, TXNRD1, ACAD9, NAF1,
NUP188, ADK, SNRPA, CITED2, CENPO, UBE2J2, DDX28, RLF, MTRF1L, PRCC, REST, MEF2D, CCND3, RPL41, TBL1XR1, OR2T27, EP300, ATP5PF, PDS5A, CHKA, NDUFB6, MRPS9, TM2D3, XPO4, NDUFB11,
NDUFC1, E2F3, TRAPPC13, NOA1, STN1, MDH2, TMX2, OR4K1, COX11, MBTPS2, ZNHIT1, CBFB, ZNG1A, PPIP5K1, FCGR1A, LIPT1, COX4I1, ATP1B3, PCDHGC3, NDUFS2, UMPS, UNC50, TADA3, MRPS35, RPSA,
FANCE, KPNA2, CDC42SE1, UBE2O, DENND4A, NDUFA3, OR6C6, MRM2, COX15, OR1N1, MRPL44, USP32, BAZ1A, GLRX3, MARCHF9, WDR36, LIG1, NR2C2, SUCLG1, LGALS9, ZRANB2, FANCA, GET4, YWHAZ, FPGS,
MED16, COX18, ZC3H4, ACTR3C, RFWD3, CEP43, MYBL2, KIF18B, CERS2, SDHB, MARCHF5, SELENOK, CEP85, SNRPD3, TUFM, METTL17, GOLGA2, RBM15, EEF1AKMT3, MRPL14, HSP90AB1, MTFMT, RPS10, GATAD2A, RPL36A,
CTC1, SUZ12, HOXA13, ANTXRL, ERCC6L, OR10A4, CYB5B, MICOS13, ATP5MGL, TMEM201, SMG1, RPL23A, DAXX, CPNE7, WDR48, CHTF8, CIP2A, CS, SUPT20H, LCMT1, KRT8, BTBD17, BRD9, MRPS27, PCGF1,
MRPL42, H3C4, SETD5, SLC4A7, MRPS26, DNLZ, SLC20A1, GADD45GIP1, SPRR1B, RPIA, TWNK, AKIRIN1, SYNCRIP, SCO1, ESCO2, NDUFB1, ALPG, PALS2, MTIF2, PDCL, RPL15, PSIP1, QRSL1, THOC6
